ceh-22 (Homeobox domain-containing protein;Homeobox protein ceh-22) (part 1 of 4)
Caenorhabditis elegans, TF2DNA, genes with a predicted binding site upstream

Predicted targets (9754):
srh-63, K11H12.10, sru-42, F37B4.10, nac-1, ZK637.4, C25A11.1, srw-41, srd-2, dars-1, VC5.2, Y67A10A.7, pcn-1, cey-2, nhx-5, T28A11.5, sri-32, Y50D4C.2, C16A11.3, B0393.9, srw-39, Y87G2A.2, mml-1, pkg-2, ssp-11,
pals-20, Y82E9BR.9, dnj-25, C09E7.9, mop-25.3, twk-26, str-159, gsp-1, C11H1.7, M03D4.4, nhr-245, mppe-1, ZK1307.4, sec-10, let-23, T26H8.5, F34H10.5, ram-5, R07A4.2, T21D9.2, twk-3, sre-30, F26A1.9, cmtr-1, dagl-2,
egl-26, R09E12.9, R04A9.1, F48E8.4, gln-3, C02F5.5, sra-23, col-156, lron-6, lec-1, aagr-4, C47C12.2, C18E9.9, F40G12.2, nhr-180, pxf-1, T20H9.6, C37E2.3, F35C8.9, cyk-3, Y24D9B.1, tni-4, F52C6.12, tftc-3, del-6,
C48D5.3, C24H12.6, str-238, pigb-1, M03A1.3, bre-2, kbp-5, pqn-10, gldi-8, ssp-31, nsph-3.2, smz-2, F44A2.3, Y57G7A.5, sas-6, ceh-53, Y65B4A.7, F59A1.6, T19C3.4, adm-4, immt-2, srbc-76, lgc-33, F23C8.13, emb-9,
abcx-1, M03E7.2, hot-4, nyn-3, msrp-7, rsp-5, pugs-6, M28.4, ech-3, F49H6.5, Y67D8C.4, C50E10.2, sru-39, nuaf-3, math-3, B0432.11, C07E3.10, spp-31, cnk-1, dhs-26, her-1, C53B7.2, F26F12.3, Y51H7C.12, srz-56,
mlck-1, ZK402.5, C26C6.4, cutl-16, smc-4, W07B8.3, hgrs-1, F20B6.1, cas-1, C17B7.5, ceh-48, F14H12.3, ptr-25, dylt-2, F36A4.11, srh-179, F36G9.3, gpb-2, jmjd-1.2, str-177, neg-1, pqn-87, pqbp-1.1, gar-2, taf-4,
lpin-1, srz-101, C15C6.2, gba-3, K12H6.7, nhr-90, vps-41, W03D2.11, W05F2.4, ddb-1, tsct-1, dct-6, glt-6, F15G9.1, ZK6.6, eif-3.H, lgc-13, H43E16.1, fbxa-13, otub-2, F57G4.11, F09E5.7, spp-21, skr-13, F20B6.4,
srt-61, C54D2.6, ugt-17, ceh-87, zmp-1, W04H10.5, srw-69, F11E6.11, ins-9, rbm-3.2, dsh-1, exc-13, cpg-18, srw-103, clec-120, gmd-2, B0207.10, prdx-3, glb-32, mgl-3, F49F1.11, Y53C10A.10, mig-10, dig-1, T28F4.1,
vet-1, W06D11.5, Y75B12B.3, cdl-1, F40A3.3, bltp-3B, cutl-10, cye-1, F09E5.11, hlh-13, plag-15, oac-23, F07G6.10, C05A9.2, col-111, cyp-25A4, str-217, str-82, col-113, bus-2, F55C12.2, srw-15, ckc-1, Y47D3A.20, nduf-2.2,
Y53C12A.7, F39C12.1, gnrr-2, oac-46, F33E2.6, F33D4.6, srbc-33, spig-16, F40G9.18, srh-180, nhr-280, unc-27, mrpl-17, Y4C6A.1, C25E10.16, srd-60, acds-10, etfr-1, Y37E11B.5, 21ur-10032, mrpl-38, cbn-1, F36H12.16, C50E3.7, algn-1,
fipr-19, maoc-1, F13B12.3, aha-1, got-2.2, F07E5.9, Y53F4B.36, sre-33, B0244.7, T26E3.4, srg-36, math-41, srm-2, cdk-5, F46F5.1, ugt-50, hex-2, enpl-1, B0379.6, R119.5, clec-34, F23F1.2, skat-1, M02B1.3, ppw-2,
col-183, col-152, F26A1.8, duxl-1, nspe-7, K02F6.5, F53F4.18, gcy-2, npr-18, C30F12.5, zip-9, C02D5.2, alg-5, C46F2.1, fozi-1, uig-1, Y106G6H.9, Y51A2B.9, twk-48, M151.1, B0403.3, tag-68, droe-8, slc-28.1, F13A7.7,
D1044.4, W09C2.10, T20D4.8, ZC239.4, F36A4.3, Y75D11A.2, F26D11.4, M03B6.1, swt-3, W07A12.8, pole-1, srsx-22, T14B4.1, let-607, pri-1, btb-1, ZK994.6, che-7, cid-1, srj-10, Y73F8A.10, puf-8, C10A4.7, glh-1, C09E7.5,
cest-9.2, srt-65, srd-20, F47B3.5, C18G1.1, tbc-2, F01D5.5, such-1, F55C10.5, W04E12.4, K09G1.3, T05C1.2, tbcb-1, dhs-19, lid-1, srbc-38, W04G5.3, srh-87, idpc-4, F56D2.5, nhx-1, R12E2.6, F55G11.6, K03A11.1, F56H9.6,
erh-2, nrfl-1, Y81G3A.6, zag-1, ttbk-3, F36G3.2, lec-5, ZK632.4, sav-1, unc-87, pqn-76, W02A2.8, F58B3.4, C54E4.1, F49H12.4, Y55B1AR.3, H20E11.3, W01D2.6, lgc-18, rtcb-1, flp-32, srx-31, acr-3, F32H5.3, noa-1,
ile-1, T25B9.11, F54E2.2, Y54G2A.44, Y38C1AB.7, cest-15, pde-5, tag-18, ZK563.7, C15H9.4, mks-5, Y50D4B.7, twk-9, F32D1.3, lin-36, F38C2.1, C31H1.5, Y73B3A.18, F53C3.4, fbxb-112, F02C9.2, Y62H9A.11, cank-26, C23H5.12, K06B4.4,
lido-9, ZK856.11, C06H5.12, C24H12.4, rpl-7, K01B6.4, acs-12, cutl-12, C08B11.9, nspf-1, Y37A1A.3, Y73B6BL.23, col-93, cdh-8, nssp-2, T15B7.8, nhr-2, hil-2, Y39D8A.1, F33H2.6, srx-13, mog-5, srsx-13, arrd-5, spp-16,
F16C3.3, F41C6.7, stdh-1, Y38F1A.4, ceh-93, Y105C5B.11, nhr-148, dpy-13, C04A11.5, tsp-11, srh-239, vha-4, Y9C2UA.1, hsp-90, H23L24.1, K09E3.4, pqn-73, sand-1, pcmd-1, lpd-7, anoh-2, C43D7.8, R09E10.10, clec-126, tag-244,
peli-1, F09D12.2, srw-38, F58H1.8, ces-2, drh-3, Y39C12A.9, scrm-1, thn-1, M199.134, srt-41, algn-9, srsx-15, snf-12, ceh-23, C14H10.3, C35E7.3, str-190, F59C6.12, oga-1, K07D4.4, F10E7.6, fbxa-2, VY35H6BL.1, R13A1.7,
Y39F10C.1, C42D8.1, droe-4, ugt-7, C03B1.14, spd-2, molo-1, pmr-1, F22E12.1, M28.2, T24D3.2, F21C10.4, clec-214, C38C6.5, nath-10, R12B2.6, R107.5, cox-17, spp-4, C45G9.11, Y71F9AM.8, eif-2Bdelta, C34B4.3, F22G12.4, Y50D4B.6,
ceh-6, T12E12.6, fbxa-18, ercc-1, C25H3.17, tba-8, atfs-1, C30F12.3, nhr-201, zig-12, cdk-1, F36D1.12, osm-7, F57B1.8, Y52B11A.3, fbxc-55, ari-1.2, mrpl-40, W10C8.5, C15C6.3, nhr-130, T22F3.11, clec-206, ttbk-7, cri-3,
lido-10, Y50E8A.11, sft-1, C25H3.16, eng-1, cest-31, nhr-31, nhr-286, sup-46, C17H11.1, pid-3, F48C1.6, ugt-5, try-7, sto-4, Y71H2B.4, idpa-3, ari-1.3, dpm-1, fbxb-17, T12A2.3, tag-325, nhr-260, ZC434.8, Y51A2D.13,
F55G7.1, pkhm-2, ZK970.8, Y49F6B.8, F10D11.4, tpi-1, nfya-2, C45G9.14, pph-4.2, Y39B6A.30, K09C4.1, avr-15, ubh-3, K08D8.1, pho-7, gcy-25, T26E4.9, F52E1.2, srlf-17, flp-8, C02F5.3, ZC190.10, C41G6.16, haps-1, C09G1.3,
H20J04.7, T17H7.7, K01H12.4, ric-7, tomm-40, fat-4, ptrn-1, bre-4, Y62H9A.8, otub-1, C47G2.4, F59A7.12, fip-4, smg-8, C17A2.7, F44E7.12, ZK381.58, Y105C5A.10, nhr-256, cal-8, Y32G9A.3, Y39E4A.1, T19H12.12, W01H2.2, fem-2,
nhr-158, orai-1, W02H5.12, Y64H9A.2, lin-23, Y6B3B.3, nhr-14, nhr-197, nspe-4, faah-5, R106.5, degl-2, ule-2, toc-1, slc-36.2, pod-2, ZK470.6, lbp-3, Y32G9A.12, 2RSSE.2, Y48G1A.1, F26F2.11, R02F2.7, nimk-1, Y67A10A.11,
lron-10, F22F7.7, F38A1.9, R04D3.2, rnf-5, C14B9.3, C10A4.6, C44C10.5, C10H11.7, B0228.9, clec-131, kat-1, daf-8, acd-4, nhr-278, dscc-1, C55C3.4, mboa-4, C15C8.7, lmn-1, sek-3, pals-17, T19C4.1, srx-96, sre-41,
nssp-87, egl-4, sdz-30, sre-31, Y69A2AR.19, ZC204.13, sap-49, irg-2, anc-1, str-173, ZC434.3, Y110A2AL.4, ceh-75, C01G6.3, hsp-16.48, kvs-5, T07H3.8, Y73F4A.3, irx-1, R07C12.4, fkh-3, clec-7, F36H12.3, F33E11.3, cnd-1,
F23H12.5, C47E8.11, tir-1, str-175, R05G6.10, rgef-1, M04F3.4, ptr-18, ssp-36, spp-3, T24D1.2, sek-5, F55H12.7, Y102A11A.9, R05G9R.1, W10C6.2, npr-39, D2062.5, srx-63, vha-1, mdt-30, C08F1.8, pqn-48, T05H4.3, ZC239.21,
R13H4.5, dpr-1, teg-4, Y41C4A.12, lmd-4, marc-3, clec-247, Y73C8C.4, R09A8.5, dip-2, srx-98, srh-299, srj-9, cpna-4, ndk-1, H14A12.5, Y71H2AM.14, nhr-76, T10D4.14, F21D9.4, clec-208, smex-2, C25D7.9, clec-61, ugt-30,
Y105E8A.24, pfk-1.2, srx-133, sea-1, tbx-36, nid-1, T05H4.11, rpi-2, cex-2, num-1, unc-80, srh-147, F54C1.6, F35E8.2, intk-1, frpr-4, fbxa-76, ins-32, Y48A6B.3, nsy-7, nhr-7, T23F4.2, C31H5.1, glr-9, sri-67,
col-146, crml-1, glr-6, F35E12.6, F19G12.3, Y43C5B.3, plpp-1.3, K08C7.1, C30G12.6, nhr-225, ltd-1, fbxa-216, gldi-9, C49C3.8, nlp-50, kin-6, W05H9.2, C13B9.2, C15C7.6, srt-3, agxt-1, T07D3.6, F41D3.9, K07H8.8, clec-75,
R10E11.5, C30G4.5, F25E5.8, F32D8.14, ttr-24, F55A11.6, K08D8.7, F25H2.7, C36B7.5, C24A11.5, snf-9, F59B1.2, rps-5, srw-66, gcy-9, cth-2, trpp-1, W03H9.1, Y19D10A.2, nssp-56, C10E2.4, T28H10.1, H10E21.1, spk-1, F25E2.3,
Y73E7A.1, ucr-11, sre-38, ZC190.7, C01G10.5, Y116A8C.33, ZK783.5, str-139, xbx-5, vav-1, exos-3, K07E1.1, mec-18, gpc-1, hecd-1, fbxa-178, F10G7.5, T06C12.12, clsp-1, swt-1, K09D9.11, C32D5.14, lact-3, pqn-2, Y71H2AM.25,
Y54F10BM.12, srw-83, irld-64, ZK856.4, ref-2, trf-1, Y116A8B.1, ctsa-2, ZK909.3, C06A5.8, daf-41, scl-18, atp-4, gpd-2, F55D12.5, K01A2.6, Y61A9LA.10, ZK1010.6, srh-2, spc-2, ran-4, F12D9.2, srw-59, myo-5, BE10.5,
sym-1, fbxa-190, csn-3, Y24F12A.1, Y5H2B.3, F02D10.3, F52E1.3, F27B3.7, gex-3, srp-7, mel-32, F13E6.1, F21A3.11, Y71A12B.10, T26C11.8, zig-3, fipr-11, C15H9.11, nlp-89, ztf-18, C17D12.3, T05E12.8, T06A4.1, srg-22, otub-3,
F58E1.13, T08G11.3, T22G5.1, dct-7, Y7A5A.3, chil-15, math-49, rbx-1, C31E10.4, cpi-2, srx-59, fre-1, cav-1, idpc-1, inf-1, Y57G11B.2, usp-3, hmp-1, H28G03.2, snu-66, apm-3, srg-65, gpr-158, nas-7, str-85,
C17B7.9, lhpp-1, C01B9.1, Y80D3A.16, pes-4, pmk-1, let-767, ima-2, lgc-26, col-140, del-5, srbc-65, ins-4, B0554.5, Y105C5B.19, asd-2, nssp-84, T16G12.7, T23E1.1, W04G3.11, F44G4.1, scl-17, fbxa-221, srh-247, klp-12,
K09D9.12, srt-54, Y71G12B.23, adt-3, cgh-1, F15G9.5, clec-24, F58A4.6, fbxb-117, ppat-1, C38C10.3, clc-20, H35B03.1, far-1, mcu-1, T14G12.11, ZK470.2, div-1, srt-62, rol-3, exp-1, Y4C6B.1, C18B2.3, C35D10.17, EEED8.14,
vha-5, F37C12.14, srd-36, san-1, K01A2.10, inx-12, gtnt-11, sld-2, rpc-2, ucp-4, ubql-1, snb-5, mig-22, F08G2.5, Y51H4A.13, cyp-23A1, F58F9.4, garr-1, Y111B2A.1, nlp-18, T16H12.13, K11E4.6, M163.5, nep-26, nlp-31,
C05B5.17, srsx-24, F32A5.8, C45B2.6, H12I13.2, F56C3.9, asp-4, dcp-66, atl-1, F49A5.10, fbxc-19, sorb-1, W04A8.3, trx-2, clp-6, srh-20, srg-39, K02E11.6, F37H8.5, irld-66, lem-4, E02H1.5, kin-30, F25B3.2, rpl-32,
T27C10.8, pqn-36, vit-1, fbxa-107, C04G6.11, hrdl-1, yif-1, D2007.1, aak-2, taf-13, acl-6, crn-5, slc-25A18.1, ilcr-2, unc-55, F58A6.1, lrr-1, F40C5.1, srt-11, T27E4.5, F40H6.5, pals-18, F11E6.10, R12C12.8, Y47G6A.18,
W01A8.6, ttr-51, ZK1240.4, ppm-1.G, mrg-1, M117.1, fbxc-35, lgc-9, dyc-1, asah-1, srx-82, B0563.10, C06E4.1, M116.5, tent-5, unk-1, dod-6, frpr-9, tmem-258, srh-308, cdc-48.2, F59A2.2, T19E7.6, btb-4, tald-1,
F54E7.6, C26B9.7, K09H11.15, F18A11.2, C28F5.1, myo-2, sftd-3, F46B6.5, decr-1.1, F45E1.4, cic-1, R13A5.11, wago-5, mab-23, sra-13, smo-1, mrps-35, col-99, ZK897.10, Y39G10AR.15, C08E8.9, Y54G2A.52, pqn-37, npp-25, sru-29,
Y53G8AR.6, coq-2, col-52, rpl-35, W02B12.1, cyp-13A3, C47A10.16, F23F12.13, Y37H2A.12, str-214, Y56A3A.31, T07E3.3, T25E12.6, nfki-1, F56A8.3, pqn-39, T25D3.4, ceh-100, alh-8, ncx-10, Y43D4A.5, T10D4.1, exp-2, his-27, col-143,
lips-2, utp-14, wdr-83, srv-30, his-40, F49C12.1, F41C3.1, C45G7.4, DY3.8, F55C5.10, F13C5.5, ZK218.3, Y22D7AR.7, K08B12.3, T05A7.3, C15F1.5, let-716, fbxa-169, F07E5.8, coq-8, T14B4.3, srz-66, tceb-3, clec-162, magu-1,
nhr-219, lin-13, ZK353.5, C36C5.12, slx-1, xpo-3, ZK742.6, Y55F3BR.10, dnj-18, ebp-2, kin-36, srd-41, pugs-7, T26E3.8, str-154, ZK813.4, eelo-1, F09C12.8, ttr-5, C06B8.7, wsp-1, fbxb-72, M01D7.1, rps-4, asb-1,
gck-4, B0205.14, F16G10.8, BAH-4, T19B10.12, chca-1, C17B7.2, mrpl-24, C14C6.3, C40H1.2, vps-51, pho-12, F28H6.7, abt-5, F52D2.7, F54F12.2, math-5, kin-14, T28F3.5, F10D7.4, aap-1, dcs-1, srt-67, T04G9.4, sri-17,
elt-2, ptd-2, sre-44, ncx-7, Y73B6BL.31, ncx-2, nssp-67, fil-2, Y57G11C.41, C45E1.5, sgo-1, bath-9, fbxa-184, srsx-29, inx-7, M04F3.2, H02F09.3, T25G3.1, H20J04.1, skr-3, vps-33.1, F44B9.2, W08E12.6, psf-2, memo-1,
glp-1, F59B2.12, tsp-8, M03C11.6, cert-1, T02C1.1, snx-17, sri-45, osr-1, C05B5.16, F10D2.12, pigl-1, R08C7.5, 21ur-11429, F53E10.6, C55A1.1, T25B9.8, caap-1, Y32G9A.2, C10A4.2, T23F4.1, btb-19, kcnl-1, med-1, abts-2,
fbxa-50, E01G6.1, scpl-3, ZK909.7, C37C3.9, F32H2.12, smoc-1, ZK418.6, Y22D7AL.4, C46H11.1, F35G2.5, fbxa-144, Y116A8C.463, ZK673.5, Y43C5A.4, sru-8, B0563.6, unc-39, col-181, vit-6, C09B8.8, Y97E10AL.1, R07E5.11, W04G5.8, F58B4.6,
K05C4.10, D2007.2, Y47D3A.32, C38D9.2, mlst-8, golg-4, cyp-25A5, R03G8.3, tmem-184, pbs-4, ins-10, VY10G11R.1, col-159, clec-175, C47F8.5, dhod-1, F09C6.16, enri-1, mmaa-1, T07D1.5, inos-1, oac-11, his-45, numr-1, C05E4.15,
bpl-1, mppa-1, gss-1, pqn-91, fbxb-102, col-137, C02E7.10, K02D3.1, lin-31, W06H8.4, lgc-54, T27C5.10, ubh-1, nhr-141, pgp-3, his-56, gfl-1, nstp-7, ztf-29, E03G2.1, ace-4, pges-2, srh-279, VY35H6BL.2, F37A4.6,
taf-7.2, Y54F10BM.20, acp-7, T07G12.8, Y43D4A.1, sfxn-2, ugt-39, tyr-6, eyg-1, pgrn-1, ZK84.1, F42H10.2, grl-23, cat-6, Y47H10A.4, phb-2, Y38H6C.18, W02D7.5, twk-32, Y45G12C.11, lin-18, K06H6.2, E03H12.7, sta-1, clec-233,
pqn-15, clec-76, rpl-26, dnj-9, mom-2, K03H6.4, C23H5.8, efl-3, picc-1, F35H8.12, K09H11.4, F16B3.2, T09E11.6, Y49G5A.1, hlh-29, Y41E3.6, dnj-22, rae-1, flp-10, M18.3, K08E5.1, C30F8.3, F37H8.7, T09B4.3, T11F9.10,
col-104, srg-17, C18H2.2, D2030.2, mrp-5, sups-1, hmit-1.1, gbh-2, R74.2, Y49E10.27, acs-21, eef-2, srg-28, spe-36, slc-25A10, str-90, C37C3.12, dod-21, pals-32, T11G6.7, T12G3.4, Y39B6A.9, fbxb-49, srg-60, his-14,
srt-68, col-83, dct-18, elks-1, nit-1, C06G3.3, ZK721.4, F02D8.1, aqp-8, clec-17, srz-96, ZK512.1, Y41G9A.5, baz-2, Y51H4A.22, srw-102, Y51A2D.21, klu-1, aars-2, M7.12, srt-29, sod-2, coa-3, tag-151, C04E7.4,
T20B3.14, W04C9.5, Y61A9LA.4, fbxa-160, C27B7.2, Y105E8B.9, ZK287.4, srd-28, Y38A10A.11, msp-63, fbxb-9, rad-54.L2, srab-17, srx-67, wdr-60, ZC15.1, syf-1, ceh-10, gcn-2, dph-1, Y67H2A.2, R07E5.4, Y53C12A.6, egc-2, Y20F4.8,
pes-1, idpp-8, D1022.2, K11H12.8, pas-1, cnc-10, trt-1, R05H10.3, gpcp-1, srh-135, spp-13, AC8.4, acc-1, R01B10.2, C27B7.6, ZK593.2, dnbp-1, F44A2.5, fbxa-53, hlh-16, F55G7.5, wdr-20, lam-2, fbxb-115, ins-39,
ssp-9, dbd-4, ins-26, cnt-2, vps-35, inx-3, F53A10.2, ssp-28, ttr-33, dhs-8, tebp-1, ergi-2, T05C12.8, F40H6.2, D1086.19, R10E8.6, cee-1, sre-29, prmn-1, ZK1307.3, srbc-83, spot-1, C37C3.10, T13A10.2, F56F4.3,
C08F11.12, C10A4.13, cutl-24, ZK1010.2, F58G1.8, clec-47, F55C9.15, nstp-4, K09E9.7, slc-25A18.2, nspg-5, K05F1.8, F25F8.1, C50F7.3, vps-37, C31H5.4, F35E2.8, C26B2.2, unc-130, ceh-83, W02H3.1, pgph-3, ZK930.2, oac-50, grsp-1,
Y52E8A.2, wht-5, Y66D12A.1, M01E5.4, bath-30, vwa-8, W02H5.1, ints-13, B0034.1, calu-1, kin-23, C01G10.15, ZC374.2, maf-1, R11E3.2, C08G5.7, let-721, Y82E9BL.6, C08H9.15, C03G5.14, rsu-1, lnp-1, lin-66, clec-86, glb-22,
nlp-39, T04A11.2, scrt-1, M05D6.9, H31B20.1, lips-1, prk-2, sri-37, gst-16, cal-1, C13A2.9, clec-266, C01H6.3, F10C1.8, srp-5, K07F5.12, M110.10, rpc-25, srsx-12, K02F3.9, nhr-8, Y44A6D.3, T15D6.8, algn-5, F26A1.4,
K06B4.15, dcar-1, srxa-14, pqn-78, F13A7.1, K04H4.5, rgs-8.1, Y19D10A.1, K03H9.1, dsb-2, bus-19, C06B3.16, ZK822.10, F41G4.5, glct-3, gst-20, C53A3.1, pals-11, C52B11.5, T27A10.6, tos-1, Y70C5A.3, C05D12.2, nxnr-1, slrp-1,
tsfm-1, M88.4, Y5H2A.1, srt-30, clec-164, C25H3.7, C06E2.5, K04A8.10, trpp-10, bath-28, mau-8, amt-3, C52G5.3, F21D12.2, srh-215, snpc-4, T07D3.4, M02B7.7, egg-3, C39B5.6, Y39G8B.7, C05D10.4, set-23, nhr-67, C28H8.8,
C31B8.1, F28B4.1, F56H11.6, melo-3, F39F10.3, gst-2, C55B7.3, C03C10.7, ttll-9, anmt-2, C06E7.2, sec-22, K02D3.2, ssq-2, srj-33, clec-135, coq-6, C09D4.3, unc-103, F07A11.4, rha-2, F55H12.4, grl-21, unc-83, ZK1127.5,
fbxa-215, fbxb-21, fbxb-46, F40H3.1, nssp-75, sra-37, K04C1.5, aqp-3, imb-2, F08D12.3, fln-1, anr-11, mrpl-58, T16H12.9, R11H6.2, M176.4, lir-1, F59A6.2, F48F5.6, srv-13, sumv-2, Y82E9BR.8, fbxb-80, oac-52, K04G7.1,
appg-2, Y32G9A.5, Y73C8B.2, F38H4.4, ift-81, ctg-1, B0222.1, Y37B11A.3, K07A1.15, xbx-3, fbxc-16, F57B1.9, erm-1, amt-4, F13C5.2, R10D12.8, cutl-6, F14F7.5, C15F1.2, lido-12, imb-3, F15G9.6, ctr-9, F36A2.14, W07A12.4,
actl-1, T04F3.5, K08E7.5, M79.2, C54F6.12, col-19, F35B3.7, lag-2, his-20, C30G12.2, sra-31, Y57E12AL.6, rab-30, nhr-116, cdh-9, K02C4.5, W03D8.9, tsp-5, F13A7.11, ccb-1, klp-3, T04B8.1, fig-1, F55G7.3, nhr-55,
F09G2.8, Y47H9C.15, Y76G2A.2, F41E7.6, prx-2, taf-11.1, gst-24, F31E8.1, pugs-5, ssq-1, ZK783.6, mtm-6, ensh-1, mgl-1, Y37F4.4, clec-26, F10G7.9, F53B1.3, Y15E3A.5, ZC239.14, ZC581.7, K02E7.12, capg-1, ngp-1, eri-6,
srlf-26, F53G12.4, ZK1037.6, srj-4, T12A7.10, ZK512.4, F29A7.5, egl-2, F56D6.11, aho-3, srt-55, srw-29, srx-56, trxr-2, pals-8, C02F5.2, grl-26, gcy-33, Y92H12A.5, hum-2, F39F10.2, rsp-7, srab-8, ZK1320.5, cbs-2,
R11D1.13, F39B2.3, Y73F8A.26, sftb-1, sams-5, pigm-1, Y48G8AL.13, ser-2, mlc-6, grl-6, C10E2.2, T13G4.1, gsp-4, vap-1, col-7, Y5H2A.4, cyp-13A4, F47B3.2, inft-2, ddi-1, Y43F8C.18, Y82E9BL.2, nas-8, Y45F10B.59, let-413,
ZC21.9, F23B12.1, mam-7, Y43D4A.3, C04C3.9, mstr-1, Y69F12A.1, arl-6, ugt-8, tsp-20, 21ur-181, acc-3, xbp-1, Y43F8C.11, atad-3, C36E6.8, ZK1127.6, B0513.4, ZK1290.11, Y44E3A.1, cyp-33C12, srd-69, Y39G10AL.1, K10H10.9, C34F6.9,
F46F5.5, srg-15, R07H5.9, Y46G5A.8, col-50, ugt-52, C10E2.1, F43C11.2, F16B4.2, hbl-1, F26A1.14, T20D4.17, sri-1, Y15E3A.4, spc-1, C31B8.2, K10D6.3, rad-50, ZK909.6, C13A2.4, F22E5.7, C05B5.1, npr-33, gcy-17, gldi-7,
R160.6, ribo-1, F52D1.2, got-1.2, Y102A11A.5, pudl-2, mspn-1, srz-91, mpst-7, B0302.2, nse-1, F09G8.7, Y45G5AM.6, unc-2, srj-23, dtmk-1, rig-6, math-39, nhr-23, srt-47, srg-45, dot-1.3, mec-5, dmsr-12, Y75B8A.8,
sur-7, Y41C4A.21, B0563.1, R07C12.3, Y51B9A.14, efhd-1, K03B8.6, C08F11.3, C34C12.8, C27B7.7, gtf-2A2, R12C12.4, F53E10.3, F45E12.5, K08E4.7, R02E4.1, inx-13, dct-10, wbp-2, ccf-1, tsp-4, gstk-1, kcnl-2, T24A6.16, Y62H9A.12,
K07F5.17, F07G6.3, C25F9.8, Y24D9A.5, M151.9, C53A5.13, dpf-6, dgn-1, fbxb-76, sri-46, rpb-2, unc-59, ceh-24, B0273.115, dock-11, fbl-1, ifa-4, his-49, srh-272, bicd-1, F54B11.7, tps-1, btb-21, pgk-1, lgc-40,
W02D7.11, F07C3.9, lido-5, gld-1, puf-11, far-2, Y45F10B.8, hint-3, R08A2.7, Y97E10AR.2, pgp-5, Y4C6B.2, col-148, F18A11.3, H11E01.3, haf-8, trpl-3, lips-5, ldp-1, obr-3, T04A6.2, EGAP2.1, damt-1, gcy-14, twk-29,
ceeh-1, hbs-1, nhr-110, bckd-1B, nhr-177, T16H12.1, F44E2.6, math-45, nekl-2, pck-2, ints-5, R02E4.2, nex-4, ZK688.4, T12D8.5, T20F10.5, C55B7.10, nspe-1, nssp-66, Y75B8A.34, K01D12.7, lbp-1, K07E8.7, C01G6.9, fbxa-104,
smu-1, rbg-1, ptr-3, spp-7, cla-1, snf-8, tmem-231, acdh-3, clc-33, rplp-2.1, 21ur-14670, ceh-58, mua-3, dlc-5, F27E5.5, F35C12.3, C40C9.3, sup-36, M03E7.1, C25F9.4, kqt-1, C48B4.13, gcy-6, ZK1248.4, pcp-1,
srb-13, C41D11.10, lgx-1, srbc-7, syx-3, Y51H4A.25, Y110A7A.7, Y38H6A.5, C41G6.12, F56B3.4, C01B7.3, C09E7.8, C02B8.7, Y48C3A.20, rpl-5, ccch-5, F56D2.8, F57C9.4, T10B5.4, poml-2, sec-5, pfd-2, hrg-13, fbxa-90, sru-3,
jac-1, sec-23, rhgf-3, srx-115, lst-1, acp-2, C25A1.16, kin-24, try-11, R10E9.3, mrpl-34, C01G10.7, W10C8.4, T28F4.6, dgs-1, cest-28, pax-2, ZK688.1, clec-186, F49E10.2, T24E12.6, ubc-23, T19D12.10, mon-2, math-37,
chin-1, algn-7, pdl-1, gst-11, F26F2.9, npr-8, dyf-3, hda-10, his-50, C24H12.2, nssp-82, srj-44, mekk-3, F41E6.1, dop-3, gpap-1, T04B8.5, srd-35, C30E1.8, prp-8, lips-12, F46F3.3, cyp-33E3, cfh-1, C54H2.4,
cest-1.2, nhr-196, R02F11.9, T28F2.2, clec-100, C08F8.6, mag-1, mfsc-1, Y68A4B.3, CC8.3, bath-38, F56D5.2, abu-13, C41D11.4, myo-3, E01G4.6, Y46G5A.29, snet-1, sdz-23, T28A11.6, T24B8.7, lact-7, W09B6.4, C36C9.5, C25F9.12,
lact-5, cox-11, B0280.7, K11H3.4, ugtp-1, mec-1, acl-4, C03B1.7, mpst-2, clec-94, C39D10.5, acdh-9, lis-1, cpin-1, K10D11.5, gst-33, F38E1.11, rgs-2, AC8.7, F18E3.13, fbxb-106, F11F1.1, acs-19, fbxa-145, cyp-35D1,
unc-15, col-161, fbxc-28, Y48G1C.6, pld-1, met-2, ceh-27, yars-1, mdt-8, hot-8, F58D2.4, W09C3.3, F35G2.1, smut-1, endu-1, srd-66, F33H12.1, K11G9.5, daf-25, sto-2, lbp-2, T22D1.5, srj-8, unc-51, Y6E2A.5,
F53B6.5, srh-195, cdh-5, cln-3.1, col-153, rhr-1, ten-1, F59A1.11, mfsd-8.5, fbxc-30, K09E2.3, nfya-1, rpl-35A, C04A2.15, nspd-9, Y7A5A.8, F55A11.8, dnj-17, W02F12.2, Y43C5A.2, F16G10.2, rpl-37A, C09G9.3, F14B6.2, C18D11.3,
srv-29, mrpl-39, oig-2, F11A10.5, W09B7.3, ZK1058.3, F55D12.2, rgl-1, K09F6.9, ifd-2, vet-6, tag-278, B0261.9, Y55F3AR.2, gld-4, elo-6, madd-3, nhr-139, C16C10.8, srw-10, T22B2.2, C30H6.8, cst-2, pcbd-1, lgg-3,
fbxb-12, cdk-11.1, eri-3, bus-6, B0507.15, jun-1, K02E10.4, pot-2, nbs-1, srlf-1, R07E5.17, R02F11.1, C48B4.3, str-61, cept-1, M04C7.3, T01C3.11, Y75B7B.2, aexr-1, F18E9.3, unc-104, F36D4.7, unc-3, F56H6.9, hmg-1.1,
F41D9.2, Y53G8AL.4, snpc-3.4, tbx-31, C47D12.4, ndub-11, Y94A7B.11, fbxb-83, fbxa-39, F10A3.17, imph-1, srz-18, dve-1, srt-7, era-1, sre-35, C33C12.10, col-129, drl-1, Y102A5C.36, W02G9.4, ins-18, hum-5, spia-1, C25H3.15,
T10C6.7, F16H6.5, tag-297, F26A1.3, sec-16A.2, clec-125, unc-41, nlp-63, F13D12.3, T12A7.6, B0001.7, mes-6, cku-70, abt-1, nhr-263, glr-7, srp-6, inx-6, mca-3, C04G6.4, pifk-1B, epg-8, ZK1307.7, srbc-2, del-2,
F10E9.2, gspd-1, C28A5.1, C45G3.4, lmd-1, cdr-3, lem-3, cav-2, K12H6.10, B0361.3, clec-257, Y35H6.3, dmsr-3, cht-3, sst-20, F56C3.1, anp-1, oac-24, K03D3.2, F28F8.9, fos-1, brc-2, F44E7.3, cpt-5, srw-2,
F14F3.5, gnrr-5, C16C10.4, C16A11.10, trpa-1, str-113, K09C6.10, W04G5.9, Y39B6A.69, ftr-1, F56C4.2, T05A7.7, rgs-9, C10C6.7, T10B10.8, msrp-3, nuaf-6, gtnt-46, F32E10.9, szy-2, haao-1, fbxa-136, ilys-6, acaa-2, B0244.15,
rnp-3, acdh-13, C35D10.6, fbxa-213, T06C12.11, C32B5.6, ttr-52, R07B1.7, F31D4.8, cutl-13, col-33, mdt-27, lelo-1, acbp-7, ptc-2, nhr-13, pqn-21, aman-2, ZK228.13, aagr-3, 21ur-2108, dpy-28, C46F11.6, pfk-1.1, elmd-1,
R02F11.10, sysm-1, T15B7.17, acox-1.3, fbxb-24, F38B6.8, F47H4.2, F55D12.1, C47E12.9, F07G11.2, rps-17, Y60A3A.24, T22B3.3, best-20, irld-23, nhr-109, srbc-67, sknr-1, F14H3.4, F17A2.13, srw-54, hpo-9, srh-228, sdc-2, gldi-4,
fip-6, C18H7.14, nhr-277, D2062.4, M04D8.8, K08D9.5, nex-3, kin-31, ceh-37, cylc-2, gpn-1, ZK1248.5, nssp-25, F47G9.6, grl-9, C33E10.10, oct-1, T16A9.5, C36C5.4, C31B8.9, exos-2, F08F8.9, F40F8.4, sys-1, srg-16,
golg-2, Y51H4A.935, T05F1.11, T10D4.7, srg-56, pals-33, tam-1, wht-6, Y38F1A.2, unc-85, lin-37, F35D2.3, F13G3.12, R02D5.4, str-250, K04F10.7, syx-4, C16C4.17, C55A1.15, F16H6.6, srbc-8, btf-1, F46E10.3, dhs-6, F22B7.1,
ZK112.3, ntl-3, F20B6.5, clec-130, ZK637.12, Y55F3BR.2, 21ur-15540, gei-14, T09E8.4, Y54C5A.1, srh-287, toca-2, Y17D7C.1, exos-8, let-418, C15F1.1, Y44A6C.2, mec-7, C16B8.2, usp-33, sut-2, bre-5, unc-8, dhhc-7, alkb-7,
H05C05.3, ttll-11, srw-23, K08D10.13, K11D2.1, D2024.5, F58G1.2, F54D12.8, ZK418.11, W10D9.1, fbxa-200, natc-1, him-8, F44E2.3, Y39H10A.1, R07E5.6, nfs-1, T23F11.4, D2024.10, F35H12.7, chtl-1, nduf-9, K09H11.6, pes-23, R05A10.1
